protein binding (part 3 of 4)
Escherichia coli K-12, Gene Ontology annotations

Binding to a protein.

Identifier: GO:0005515
Synonyms: protein amino acid binding
Parent terms: is a binding
Child terms with annotated genes: cytoskeletal protein binding (2); transcription factor binding (4); enzyme binding (35); protein domain specific binding (14); heat shock protein binding (5); GTPase activating protein binding (1); identical protein binding (726); transmembrane transporter binding (2); antisigma factor binding (2); virion binding (2); protein dimerization activity (332); protein-folding chaperone binding (11); phosphoprotein binding (1); preprotein binding (3); modification-dependent protein binding (1); exogenous protein binding (2)
Aspect: molecular function
Further genes annotated only to more specific terms: 413
Evidence codes: IDA direct assay; IGI genetic interaction; IMP mutant phenotype; IPI physical interaction; TAS traceable author statement

Genes annotated directly, continued:
- mlaB: enables, IPI with mlaF PMID:32602838; IPI with mlaF PMID:33199922
- mlaC: enables, IPI with mlaD PMID:28388411
- mlaD: enables, IPI with mlaC PMID:28388411; IPI with mlaE PMID:33199922
- mlaE: enables, IPI with mlaF, mlaD PMID:33199922
- mlaF: enables, IPI with groL PMID:15690043; IPI with groL PMID:16606699; IPI with mlaB PMID:32602838; IPI with mlaB, mlaE PMID:33199922
- mlc (DNA-binding transcriptional repressor Mlc): enables, IPI with mtfA PMID:16855233; IPI with ptsG PMID:18067539; IPI with ptsG PMID:18319344; IPI with mtfA PMID:22178967
- mliC: enables, IPI with hslR PMID:15690043; IPI with hslR PMID:24561554
- mlrA: enables, IPI with bluF PMID:22783906; IPI with dgcM PMID:23708798; IPI with dgcM, pdeR PMID:23708798; IPI with pdeR PMID:23708798
- mltA: enables, IPI with mipA PMID:9287002; IPI with mrdA PMID:9287002; IPI with ftsI PMID:9287002; IPI with pbpC PMID:9287002
- mltB: enables, IPI with mrcB PMID:9158739; IPI with ftsI PMID:9158739; IPI with pbpC PMID:9158739
- mltG: enables, IPI with mrcB PMID:26507882
- mngA: enables, IPI with sspA PMID:15690043; IPI with sspA PMID:24561554
- mnmE: enables, IPI with mnmG PMID:15690043; IPI with pgaD PMID:15690043; IPI with pgaD PMID:19402753; IPI with mnmG PMID:24561554; 1 more
- mnmG: enables, IPI with mnmE PMID:15690043; IPI with mnmE PMID:17062623; IPI with mnmE PMID:24561554
- mntH: enables, IPI with grpE PMID:15690043; IPI with grpE PMID:19402753
- mntR: enables, IPI with metN PMID:15690043; IPI with hycG PMID:22841565; IPI with metN PMID:22841565; IPI with hycG PMID:24561554; 1 more
- moaC: enables, IPI with rplA PMID:15690043
- moaD: enables, IPI with moaE PMID:11135669; IPI with moeB PMID:11713534; IPI with moaE PMID:12571227; IPI with rplL PMID:15690043; 5 more
- moaE: enables, IPI with moaD PMID:11135669; IPI with moaD PMID:12571227; IPI with moaD PMID:15690043; IPI with mobB PMID:15690043; 3 more
- mobA: enables, IPI with moeA PMID:12372836; IPI with moeA, mobB PMID:12372836
- mobB: enables, IPI with mog, moeA, mobA PMID:12372836; IPI with moaE PMID:15690043
- mocA: enables, IPI with paoD PMID:21081498
- moeA: enables, IPI with mog, mobB, mobA PMID:12372836; IPI with mobA PMID:12372836; IPI with pfkA PMID:15690043
- moeB: enables, IPI with dnaK PMID:15690043; IPI with moaD PMID:17223713
- mog: enables, IPI with moeA, mobB PMID:12372836
- motA: enables, IPI with motB PMID:14705928; IPI with motB PMID:8757288
- motB: enables, IPI with motA PMID:14705928; IPI with motA PMID:8757288
- mqsA: enables, IPI with pldB PMID:24561554; IPI with rpmA PMID:24561554; IPI with ybfE PMID:24561554; IPI with rbsR PMID:24561554; 2 more
- mqsR (mRNA interferase toxin MqsR): enables, IPI with mqsA PMID:19690171
- mrcA: enables, IPI with lpoA PMID:21183073; IPI with lpoA PMID:21183074; IPI with mrdA PMID:22606933; IPI with mrdA (occurs in membrane) PMID:22606933; 2 more
- mrdA: enables, IPI with mltA PMID:10037771; IPI with mrcA PMID:22606933; IPI with mrcA (occurs in membrane) PMID:22606933; IPI with rodZ PMID:26396257; 3 more
- mrdB: enables, IPI with yhcB PMID:27335665; IPI with yhcB PMID:33895137; IPI with mrdA PMID:37620344
- mreB: enables, IPI with setB PMID:14617174; IPI with mreC PMID:15612918; IPI with ftsZ (occurs in cell septum) PMID:15690043; IPI with ftsA (occurs in cell septum) PMID:15690043; 9 more
- mreC: enables, IPI with mreB PMID:15612918; IPI with mreD PMID:15612918; IPI with yhcB PMID:27335665; IPI with mrdA PMID:33370261
- mreD: enables, IPI with mreC PMID:15612918; IPI with yhcB PMID:27335665
- msrQ: enables, IPI with fre PMID:28028176
- mtfA (Mlc titration factor): enables, IPI with mlc PMID:16855233; IPI with mlc PMID:22178967
- mtgA: enables, IPI with ftsI PMID:18165305; IPI with ftsI PMID:24561554
- mtlA: enables, IPI with fruA, fruB PMID:31751341
- mtlR: enables, IPI with ptsH PMID:28225088
- mukB: enables, IPI with mukF PMID:10545099; IPI with parC PMID:15690043; IPI with parC PMID:20696938; IPI with parC PMID:20921377; 2 more
- mukE: enables, IPI with mukF PMID:15690043; IPI with mukF PMID:17109382; IPI with mukF PMID:19135891; IPI with mukF PMID:19402753
- mukF (chromosome partitioning protein MukF): enables, IPI with mukE PMID:15690043; IPI with mukE PMID:17109382; IPI with mukE PMID:19135891; IPI with mukE PMID:19402753
- murC: enables, IPI with ytfT PMID:15690043; IPI with murC PMID:17139082; IPI with ytfT PMID:24561554; IPI with flxA PMID:24561554
- murD: enables, IPI with trxC PMID:15690043
- murE: enables, IPI with carA PMID:15690043; IPI with UniProtKB:P76069 PMID:15690043; IPI with UniProtKB:P76069 PMID:24561554
- murG: enables, IPI with yfiF PMID:15690043; IPI with mreB PMID:17640276; IPI with yfiF PMID:24561554; IPI with yhcB PMID:27335665; 1 more
- murI: enables, IPI with tufA PMID:15690043
- murQ: enables, IPI with murQ PMID:18837509
- mutH: enables, IPI with mutL PMID:11585365; IPI with astD PMID:15690043; IPI with mutL PMID:19376855; IPI with mutL PMID:9880500
- mutL: enables, IPI with mutH PMID:11585365; IPI with vsr PMID:11585365; IPI with uvrD PMID:17765269; IPI with dnaX PMID:17765269; 10 more
- mutS: enables, IPI with tufA PMID:15690043; IPI with mutL PMID:19376855; IPI with mutL PMID:20080788; IPI with mutL PMID:33820992
- mutT: enables, IPI with frdB PMID:24561554
- mzrA: enables, IPI with envZ PMID:19432797; IPI with envZ PMID:20889743
- nadE: enables, IPI with dnaA PMID:15690043; IPI with dnaA PMID:24561554
- nagB: enables, IDA PMID:28634232; IDA PMID:29229699
- nagE (N-acetylglucosamine-specific PTS enzyme IIABC component): enables, IPI with fruA, fruB PMID:31751341
- nagK: enables, IPI with zntR PMID:15690043
- nanE: enables, IPI with birA PMID:15690043; IPI with dcyD PMID:15690043; IPI with nagB PMID:29229699
- nanY: enables, IPI with metN PMID:15690043; IPI with metN PMID:22841565
- napA: enables, IPI with napB PMID:17130127; IPI with napD PMID:17901208; IPI with napD PMID:19151138; IPI with napD PMID:20974141; 2 more
- napB: enables, IPI with napA PMID:17130127
- napD: enables, IPI with yajQ PMID:15690043; IPI with pta PMID:15690043; IPI with napA PMID:17901208; IPI with napA PMID:19151138; 3 more
- napF: enables, IPI with napA PMID:17074894
- narG: enables, IPI with narH PMID:15122898; IPI with narH PMID:15670166; IPI with narJ PMID:15690043; IPI with narH PMID:15690043; 15 more
- narH: enables, IPI with narG PMID:15122898; IPI with narG PMID:15670166; IPI with narG PMID:15690043; IPI with narW PMID:15690043; 13 more
- narJ: enables, IPI with narG PMID:15690043; IPI with narG PMID:16286471; IPI with narG PMID:19151138; IPI with narZ PMID:19151138; 4 more
- narL: enables, IPI with narX PMID:21078995
- narW: enables, IPI with narG PMID:15690043; IPI with narH PMID:15690043; IPI with narY PMID:15690043; IPI with narG PMID:19151138; 6 more
- narX: enables, IPI with narL PMID:21078995
- narY: enables, IPI with pepN PMID:15690043; IPI with narG PMID:15690043; IPI with narH PMID:15690043; IPI with narW PMID:15690043; 6 more
- narZ: enables, IPI with narH PMID:15690043; IPI with narH PMID:16858726; IPI with narJ PMID:19151138; IPI with narW PMID:19151138; 3 more
- ndk (nucleoside diphosphate kinase): enables, IPI with fau PMID:15690043; IPI with ung PMID:16895920
- nemR: enables, IPI with kdsB PMID:15690043; IPI with kdsB PMID:24561554
- nfi: enables, IPI with phr PMID:15690043
- nfrB: enables, IPI with dgcJ PMID:34903052
- nfsA: enables, IPI with holA PMID:24561554
- nfuA: enables, IPI with nuoG, acnB PMID:22966982; IPI with miaB PMID:23543739; IPI with lipA PMID:29051382
- nikA: enables, IPI with tufA PMID:15690043
- nikR: enables, IPI with rplL PMID:15690043; IPI with tufA PMID:15690043; IPI with hcaD PMID:24561554
- nirB: enables, IPI with narG PMID:31641084; IPI with nirD PMID:34323689
- nirD: enables, IPI with narG PMID:31641084; IPI with nirB PMID:34323689; IPI with relA PMID:34323689
- nlpE: enables, IPI with cpxA PMID:30833359; IPI with ompA PMID:37022159
- nlpI (lipoprotein NlpI): enables, IPI with ibpB PMID:25699035; IPI with mepS, prc PMID:26283368; IPI with prc PMID:29138488; IPI with pbpG, mepM, mepS, dacB PMID:32009249; 1 more
- nnr (NAD(P)HX epimerase/NAD(P)HX dehydratase): enables, IPI with mcrB PMID:15690043; IPI with rlmB PMID:15690043; IPI with mcrB PMID:19402753; IPI with rlmB PMID:24561554
- npr: enables, IPI with lpxD PMID:21605551
- nrdA: enables, IPI with nrdB PMID:16606699; IPI with nrdB PMID:17726094; IPI with nrdB PMID:22160671; IPI with nrdB PMID:22727814; 2 more
- nrdB: enables, IPI with dnaK PMID:15690043; IPI with nrdA PMID:16606699; IPI with nrdA PMID:17726094; IPI with nrdA PMID:22160671; 3 more
- nrdD (anaerobic ribonucleoside-triphosphate reductase): enables, IPI with nrdG PMID:19402753; IPI with nrdG PMID:24561554; IPI with nrdG PMID:7852304
- nrdF: enables, IPI with nrdI PMID:20070127
- nrdG: enables, IPI with nrdD PMID:19402753; IPI with nrdD PMID:24561554
- nrdI: enables, IPI with nrdF PMID:20070127
- nth: enables, IPI with aceE PMID:15690043
- nudF: enables, IPI with sgbH PMID:15690043
- nudG: enables, IPI with ygeA PMID:15690043
- nuoC: enables, IPI with nuoG PMID:16079137; IPI with fliM, fliG PMID:22210351; IPI with nuoG PMID:24561554
- nuoE: enables, IPI with nuoG PMID:16606699; IPI with nuoG PMID:24561554
- nuoG: enables, IPI with nuoC PMID:16079137; IPI with nuoE PMID:16606699; IPI with nuoE PMID:24561554; IPI with nuoC PMID:24561554
- nuoK: enables, IPI with yidC PMID:19959836
- nusA: enables, IPI with rpoA PMID:15690043; IPI with metJ PMID:15690043; IPI with dinB PMID:18996995; IPI with metJ PMID:19402753; 1 more
- nusB: enables, IPI with rpsJ PMID:15690043; IPI with rpsJ PMID:16606699; IPI with rpsJ PMID:1731086
- nusG: enables, IPI with rho PMID:15690043; IPI with rho PMID:16606699; IPI with rho PMID:21673658; IPI with crp PMID:24561554; 2 more
- obgE: enables, IPI with spoT PMID:15292126; IPI with rplL PMID:15690043; IPI with rplL PMID:19402753; IPI with rsfS, rluD PMID:33639093
- ompA: enables, IPI with tig (occurs in cytoplasm) PMID:16606699; IPI with degP PMID:18496527; IPI with secY PMID:18923526; IPI with secA PMID:18923526; 11 more
- ompC: enables, IPI with ompC PMID:16949612; IPI with degP PMID:18496527; IPI with degP PMID:24373465; IPI with rcsF PMID:25267629; 1 more
- ompF (outer membrane porin F): enables, IPI with UniProtKB:P08083 PMID:15465872; IPI with UniProtKB:P08083 PMID:18334212; IPI with UniProtKB:P09883 PMID:21098297; IPI with rcsF PMID:25267629; 2 more
- ompR: enables, IPI with envZ PMID:11973328; IPI with envZ PMID:16176121
- ompW: enables, IPI with frdB PMID:17137328
- ompX: enables, IPI with skp PMID:24077225
- opgH: enables, IPI with ftsZ PMID:23935518
- oppD: enables, IPI with yejF PMID:15690043; IPI with yejF PMID:24561554
- osmY: enables, IPI with rbsB PMID:21697552; IPI with lpp PMID:21697552; IDA PMID:38908784
- oxyR: enables, IPI with hcp PMID:29358078
- paaA: enables, IPI with paaC PMID:21247899
- paaB (phenylacetyl-CoA 1,2-epoxidase subunit B): enables, IPI with paaC PMID:21247899
- paaC: enables, IPI with paaA PMID:21247899; IPI with paaB PMID:21247899; IPI with dpiA PMID:24561554
- paaF: enables, IPI with paaG PMID:22961985
- paaG: enables, IPI with paaF PMID:22961985
- paaX: enables, IPI with cpxA PMID:24561554; IPI with gspH PMID:24561554
- pal: enables, IPI with tolB PMID:10515919; IPI with tolA PMID:11115123; IPI with tolB PMID:11994151; IPI with tolB, ompA, tolA PMID:14731286; 9 more
- panC: enables, IPI with yfcD PMID:15690043; IPI with yfcD PMID:24561554
- panZ (PanD maturation factor): enables, IPI with panD PMID:22940551; IPI with panD PMID:23170229
- paoA: enables, IPI with proX PMID:16606699; IPI with paoC, paoB PMID:19368556; IPI with proX PMID:24561554
- paoB: enables, IPI with paoC, paoA PMID:19368556
- paoC: enables, IPI with paoB, paoA PMID:19368556
- paoD: enables, IPI with mocA PMID:21081498
- parC: enables, IPI with rplL PMID:15690043; IPI with mukB PMID:15690043; IPI with rplL PMID:19402753; IPI with mukB PMID:20696938; 2 more
- parE: enables, IPI with dhaK PMID:15690043; IPI with dhaK PMID:24561554
- patZ: enables, IPI with ulaR PMID:15690043; IPI with ulaR PMID:19402753; IPI with ulaR PMID:24561554; IPI with ecpC PMID:24561554
- PBP1Balpha: enables, IPI with pbpC PMID:10542235; IPI with ftsI PMID:16803586; IPI with ftsN PMID:17938168; IPI with ftsI PMID:18165305; 10 more
- pbpC: enables, IPI with mrcB PMID:10542235; IPI with mltA PMID:10542235; IPI with ftsI PMID:10542235; IPI with dacB PMID:10542235; 1 more
- pbpG: enables, IPI with mrcA, dacB, lpoA PMID:32009249
- pdeK: enables, IPI with hscC PMID:15690043; IPI with hscC PMID:19402753; IPI with dgcC, bcsB PMID:32534064
- pdeR: enables, IPI with mlrA PMID:23708798; IPI with mlrA, dgcM PMID:23708798; IPI with dgcM PMID:23708798
- pepB: enables, IPI with pepE PMID:15690043
- pepD: enables, IPI with pepP PMID:15690043; IPI with guaC PMID:15690043; IPI with pepP PMID:19402753; IPI with guaC PMID:24561554
- pepE: enables, IPI with pepT PMID:15690043; IPI with pepB PMID:15690043; IPI with pepT PMID:19402753
- pepN: enables, IPI with narY PMID:15690043; IPI with narY PMID:24561554
- pepP: enables, IPI with pepD PMID:15690043; IPI with guaC PMID:15690043; IPI with pepD PMID:19402753
- pepQ: enables, IPI with rluD PMID:15690043
- pepT: enables, IPI with pepE PMID:15690043; IPI with tpiA PMID:15690043; IPI with pepE PMID:19402753; IPI with tpiA PMID:24561554
- pfkA: enables, IPI with prfC PMID:15690043; IPI with moeA PMID:15690043; IPI with ucpA PMID:15690043
- pfkB: enables, IPI with ptsH PMID:28634232
- pflA: enables, IPI with fldA PMID:24016774; IPI with ydcY PMID:24561554
- pflB: enables, IPI with tpiA PMID:15690043; IPI with srlR PMID:15690043; IPI with tpiA PMID:16606699; IPI with tpiA PMID:24561554; 1 more
- pgaB: enables, IPI with pgaA PMID:26957546
- pgaC (poly-N-acetyl-D-glucosamine synthase subunit PgaC): enables, IPI with pgaD PMID:23202856
- pgaD: enables, IPI with mnmE PMID:15690043; IPI with mnmE PMID:19402753; IPI with pgaC PMID:23202856; IPI with mnmE PMID:24561554
- pgm: enables, IPI with ghrB PMID:15690043
- pheS: enables, IPI with pheT (occurs in cytoplasm) PMID:15690043; IPI with brnQ PMID:15690043; IPI with ldtA PMID:15690043; IPI with pheT (occurs in cytoplasm) PMID:16858726; 4 more
- pheT: enables, IPI with pheS (occurs in cytoplasm) PMID:15690043; IPI with secD PMID:15690043; IPI with mdtO PMID:15690043; IPI with pheS (occurs in cytoplasm) PMID:16858726; 3 more
- phnG: enables, IPI with phnI PMID:21705661; IPI with rbsA PMID:24561554; IPI with phnI, phnJ PMID:25954983; IPI with phnI PMID:26280334; 1 more
- phnI: enables, IPI with phnG PMID:21705661; IPI with phnG, phnJ PMID:25954983; IPI with phnG PMID:26280334; IPI with phnG PMID:26724995
- phnJ: enables, IPI with phnG, phnI PMID:25954983
- phnK: enables, IPI with phnJ PMID:26724995
- phoA: enables, IPI with secA PMID:18022369; IPI with dsbA PMID:19766568; IPI with secA PMID:19924216; IPI with UniProtKB:Q5S007 PMID:23937259
- phoQ: enables, IPI with safA PMID:22651704
- phoR: enables, IPI with phoU PMID:24563032; IPI with phoU, kdpD PMID:28097817
- phoU: enables, IPI with phoR, pstB PMID:24563032; IPI with phoR, kdpD PMID:28097817
- phr: enables, IPI with nfi PMID:15690043
- PII-1: enables, IDA PMID:11063581; IPI with glnL PMID:12838411; IPI with glnK PMID:15150219; IPI with glnL PMID:15150219; 9 more
- PII-2: enables, IPI with glnL PMID:12838411; IPI with glnB PMID:15150219; IPI with glnL PMID:15150219; IPI with glnD PMID:15150219; 6 more
- pinR: enables, IPI with aceF PMID:15690043
- pitA: enables, IPI with mgtS PMID:30276893
- pldB: enables, IPI with mqsA PMID:24561554
- plsB (glycerol-3-phosphate 1-O-acyltransferase): enables, IPI with acpP PMID:15690043; IPI with acpP PMID:16294310; IPI with ybgC PMID:16294310
- pnp: enables, IPI with rne PMID:15236960; IPI with rhlB PMID:15690043; IPI with srmB PMID:15690043; IPI with rne PMID:15690043; 4 more
- pntA: enables, IPI with pntB PMID:16083909; IPI with pntB PMID:3891338
- pntB: enables, IPI with UniProtKB:Q2RSB2 PMID:11250201; IPI with UniProtKB:Q2RSB2 PMID:12564924; IPI with pntA PMID:16083909; IPI with pntA PMID:3891338
- ppa: enables, IPI with fbaB, gadA, kduI PMID:21664227
- ppiB: enables, IPI with rhsC PMID:15690043; IPI with rhsC PMID:19402753; IPI with rhsC PMID:24561554
- ppiC: enables, IPI with lhgD PMID:15690043; IPI with ahpC PMID:20806779; IPI with lhgD PMID:24561554
- ppiD: enables, IPI with secY PMID:31699901
- ppsR: enables, IPI with rluD PMID:15690043
- pqiB: enables, IPI with pqiC PMID:27795327
- pqiC: enables, IPI with pqiB PMID:27795327
- prc: enables, IPI with nlpI PMID:29138488
- preA (dihydropyrimidine dehydrogenase (NAD(+)) subunit PreA): enables, IPI with preT PMID:16858726; IPI with preT PMID:18482579
- preT: enables, IPI with preA PMID:16858726; IPI with preA PMID:18482579
- prfA: enables, IPI with prfC PMID:23755360
- prfC: enables, IPI with pfkA PMID:15690043; IPI with rplL PMID:17070545
- priA: enables, IPI with ssb PMID:15690043; IPI with priB PMID:17588514; IPI with ssb PMID:20329707
- priB: enables, IPI with dnaT PMID:17588514; IPI with priA PMID:17588514; IPI with dnaT PMID:25265331
- priC: enables, IPI with dnaB PMID:24561554; IPI with crp PMID:24561554; IPI with yfaX PMID:24561554; IPI with dnaB PMID:8663105
- prmA: enables, IPI with rplK PMID:15690043; IPI with rplK PMID:16606699
- proA (glutamate-5-semialdehyde dehydrogenase): enables, IPI with sfsA PMID:15690043; IPI with btsR PMID:15690043; IPI with cysA PMID:15690043; IPI with sfsA PMID:19402753; 4 more
- proP: enables, IPI with clsA, yjbJ, ydhP PMID:29280215
- proQ: enables, IPI with evgA PMID:24561554
- proS: enables, IPI with ybaK PMID:30418624
- proV: enables, IPI with proW PMID:23249124
- proW: enables, IPI with proV PMID:23249124
- proX: enables, IPI with paoA PMID:16606699; IPI with paoA PMID:24561554
- prs: enables, IPI with groL PMID:15690043; IPI with groL PMID:16606699
- pspA: enables, IPI with pspF PMID:12079332; IPI with pspB, pspC PMID:12562786; IPI with pspC PMID:19682256; IPI with pspF PMID:19804784; 3 more
- pspB: enables, IPI with pspC PMID:20595257
- pspC: enables, IPI with arcB PMID:19682256; IPI with pspA PMID:19682256; IPI with pspA, pspB PMID:19682256; IPI with arcB PMID:20595257; 3 more
- pspF: enables, IPI with pspA PMID:19804784; IPI with pspA PMID:26235546
- pspG: enables, IPI with pspC PMID:20595257
- pssA: enables, IPI with plsB, ybgC PMID:16294310
- pstB: enables, IPI with phoU PMID:24563032
- pta: enables, IPI with chpS PMID:15690043; IPI with napD PMID:15690043; IPI with yjgH PMID:15690043; IPI with chpS PMID:19402753; 1 more
- ptsG: enables, IPI with crr PMID:12716891; IPI with mlc PMID:18067539; IPI with mlc PMID:18319344; IPI with sgrT PMID:24957761
- ptsH (phosphocarrier protein HPr): enables, IPI with crr PMID:11060015; IPI with ptsI PMID:17051159; IPI with ptsI PMID:20080627; IPI with bglG PMID:20924357; 7 more
- ptsI: enables, IPI with ptsH PMID:17051159; IPI with ptsH PMID:20080627; IPI with bglG PMID:20924357; IPI with ptsH PMID:22673508; 2 more
- ptsN: enables, IPI with trkA PMID:17289841; IPI with kdpD PMID:19400808; IPI with kdpD PMID:24561554
- purA: enables, IPI with rpsJ PMID:21697552; IPI with sdaA PMID:21697552
- purB (adenylosuccinate lyase): enables, IPI with aceE PMID:15690043
- purR: enables, IPI with yebV PMID:24561554
- purT: enables, IPI with ispA PMID:15690043; IPI with ispA PMID:24561554
- pykA: enables, IPI with usg PMID:15690043; IPI with malX PMID:15690043; IPI with lnt PMID:15690043; IPI with yggR PMID:15690043; 4 more
- pykF (pyruvate kinase 1): enables, IPI with ptsH PMID:28634232
- pyrB: enables, IPI with pyrI PMID:10651286; IPI with pyrI PMID:10891088; IPI with pyrI PMID:15014067; IPI with pyrI PMID:15157075; 5 more
- pyrF: enables, IPI with ribA PMID:16606699
- pyrI: enables, IPI with pyrB PMID:10651286; IPI with pyrB PMID:10891088; IPI with pyrB PMID:15014067; IPI with pyrB PMID:15157075; 5 more
- pyrS: enables, IPI with yhjX, btsT PMID:24659770
- qmcA: enables, IPI with ftsH PMID:16573693
- qorA: enables, IPI with dnaK PMID:15690043
- qseG: enables, IPI with glrK PMID:30040820
- queC: enables, IPI with tufA PMID:15690043
- radD: enables, IPI with ssb PMID:27519413
- raiA: enables, IPI with frr PMID:24561554
- rapA (RNA polymerase-binding ATPase and RNAP recycling factor): enables, IPI with rpoB PMID:15690043; IPI with rpoB PMID:24561554
- rapZ: enables, IPI with rne PMID:23475961; IPI with glrR, glrK PMID:32065419
- rarA: enables, IPI with ssb PMID:21297161
- ravA: enables, IPI with cadA PMID:15690043; IPI with cadA PMID:16301313; IPI with cadA PMID:21148420
- rbbA: enables, IPI with dhaK PMID:15690043
- rbsA: enables, IPI with phnG PMID:24561554; IPI with rbsC PMID:25533465
- rbsB: enables, IPI with ileS PMID:15690043; IPI with osmY PMID:21697552; IPI with ileS PMID:24561554; IPI with rbsC PMID:25533465
- rbsC: enables, IPI with rbsB PMID:25533465; IPI with rbsB, rbsA PMID:25533465; IPI with rbsA PMID:25533465
- rbsR: enables, IPI with mqsA PMID:24561554
- rcbA: enables, IPI with ubiF PMID:15690043
- rcsB: enables, IPI with dctR PMID:15690043; IPI with rcsD PMID:15690043; IPI with bglJ PMID:20952573; IPI with rcsD PMID:21481780; 3 more
- rcsC: enables, IPI with rcsF PMID:28691662; IPI with ariR PMID:31518447
- rcsD: enables, IPI with rcsB PMID:15690043; IPI with rcsB PMID:21481780; IPI with rcsB PMID:24561554
- rcsF: enables, IPI with ompF, ompC, ompA, bamA PMID:25267629; IPI with ompA PMID:25525882; IPI with ompA, bamA, igaA PMID:25525882; IPI with bamA PMID:25525882; 2 more
- rdcA: enables, IPI with dnaN PMID:23994470; IPI with dgcE, rdcB PMID:31022167
- rdcB: enables, IPI with rdcA PMID:31022167
- recA: enables, IPI with mutL PMID:22001225; IPI with umuC PMID:25811184; IPI with alkB PMID:27378775; IPI with lexA, lexA, umuD PMID:36598938; 1 more
- recB: enables, IPI with recC PMID:15538360; IPI with cas1 PMID:21219465
- recC: enables, IPI with recB PMID:15538360; IPI with cas1 PMID:21219465
- recF: enables, IPI with groL PMID:15690043; IPI with recX PMID:16387652; IPI with groL PMID:16606699
- recG: enables, IPI with aceF PMID:15690043
- recJ: enables, IPI with topB PMID:15690043; IPI with topB PMID:24561554
- recN: enables, IPI with rlhA PMID:15690043; IPI with rlhA PMID:24561554
- recO: enables, IPI with recR PMID:7962001; IPI with ssb PMID:7962001
- recR: enables, IPI with recO PMID:7962001
- recT: enables, IPI with recE PMID:10921910
- recX: enables, IPI with recF PMID:16387652; IPI with fldA PMID:24561554
- relA: enables, IPI with nirD PMID:34323689
- relB: enables, IPI with relE PMID:11274135; IPI with relE PMID:22981948
- relE: enables, IPI with relB PMID:11274135; IPI with relB PMID:22981948
- rep: enables, IPI with dnaB PMID:19941825; IPI with dinB PMID:21320186
- rfaD: enables, IPI with ybjQ PMID:15690043; IPI with menB PMID:15690043; IPI with iclR PMID:15690043; IPI with ubiH PMID:15690043; 1 more
- rfaH: enables, IPI with rpsJ PMID:22817892; IPI with rpsM PMID:22817892
- rfbC (dTDP-4-dehydrorhamnose 3,5-epimerase): enables, IPI with groL PMID:15690043; IPI with groL PMID:16606699
- rhlB: enables, IPI with pnp PMID:12181321; IPI with rne PMID:15236960; IPI with pnp PMID:15690043; IPI with rne PMID:15690043; 6 more
- rhlE: enables, IPI with pcnB PMID:10361280; IPI with rne PMID:15554979
- rho: enables, IPI with hfq PMID:15690043; IPI with gss PMID:15690043; IPI with nusG PMID:15690043; IPI with yhbY PMID:15690043; 10 more
- rhsC: enables, IPI with ppiB PMID:15690043; IPI with ppiB PMID:19402753; IPI with ppiB PMID:24561554
- ribA: enables, IPI with pyrF PMID:16606699
- ribD: enables, IPI with accC PMID:15690043; IPI with accC PMID:24561554
- ribF: enables, IPI with aceE PMID:15690043
- rihA: enables, IPI with rihA PMID:16411753
- rimM: enables, IPI with rpsS PMID:15496525
- rimP: enables, IPI with yihI PMID:15690043; IPI with rpsL PMID:24627523; IPI with rsmA PMID:34088665
- rlhA: enables, IPI with recN PMID:15690043; IPI with recN PMID:24561554
- rlmB: enables, IPI with tsaE PMID:15690043; IPI with nnr PMID:15690043; IPI with tsaE PMID:19402753; IPI with nnr PMID:24561554
- rlmH: enables, IPI with rpsB PMID:15690043
- rlmJ: enables, IPI with yihI PMID:15690043
- rlmL: enables, IPI with rluB PMID:15690043; IPI with bipA PMID:24561554; IPI with rluB PMID:24561554
- rlmN: enables, IPI with rplO PMID:15690043; IPI with malT PMID:15690043; IPI with srmB PMID:15690043; IPI with rplO PMID:24561554; 3 more
- rluB: enables, IPI with rpsG PMID:15690043; IPI with srmB PMID:15690043; IPI with rlmL PMID:15690043; IPI with rpsG PMID:24561554; 2 more
- rluD: enables, IPI with ppsR PMID:15690043; IPI with pepQ PMID:15690043; IPI with obgE PMID:33639093
- rnb: enables, IPI with rpsE PMID:15690043; IPI with rnc PMID:15690043; IPI with rpsE PMID:24561554
- rnc: enables, IPI with rnb PMID:15690043
- rne: enables, IPI with pcnB PMID:10361280; IPI with rpsA PMID:11390393; IPI with rraA PMID:13678585; IPI with pnp PMID:15236960; 23 more
- rng: enables, IPI with rpsD PMID:15690043
- rnhA: enables, IPI with rnlA PMID:24308852; IPI with ssb PMID:25903123
- rnk: enables, IPI with lrp PMID:24561554; IPI with ybdM PMID:24561554
- rnlA: enables, IPI with rnlB PMID:20980243; IPI with UniProtKB:P39232 PMID:22403819; IPI with rnhA PMID:24308852
- rnlB: enables, IPI with rnlA PMID:20980243
- rnr: enables, IPI with smpB PMID:20688916
- rnt: enables, IPI with aceF PMID:15690043
- rodZ: enables, IPI with mreB (occurs in cell septum) PMID:19078962; IMP PMID:20168300; IPI with mreB (occurs in cell septum) PMID:23756461; IPI with mreB (occurs in cell septum) PMID:26263980; 4 more
- rof: enables, IPI with rho PMID:16606699; IPI with rho PMID:21673658; IPI with rho PMID:9723924
- roxA: enables, IPI with rplP PMID:24530688
- rpe: enables, IPI with eno PMID:15690043; IPI with dnaN PMID:15690043; IPI with frlD PMID:15690043; IPI with eno PMID:19402753; 2 more
- rpiB: enables, IPI with rplJ PMID:15690043
- rplA: enables, IPI with dnaX PMID:15690043; IPI with moaC PMID:15690043; IPI with thrS PMID:15690043; IPI with cspG PMID:15690043; 3 more
- rplB: enables, IPI with dnaA PMID:15690043; IPI with rpoA PMID:15690043; IPI with metG PMID:16606699; IPI with rpoA PMID:16606699; 5 more
- rplC: enables, IPI with mcbR PMID:15690043; IPI with yqjD PMID:21697552
- rplD (50S ribosomal subunit protein L4): enables, IPI with coaD PMID:15690043; IPI with def PMID:15690043; IPI with rne PMID:19144914; IPI with def PMID:33761323
- rplI: enables, IPI with lon PMID:15690043; IPI with lon PMID:19402753
- rplJ: enables, IPI with rplL PMID:10747797; IPI with rpiB PMID:15690043
- rplK (50S ribosomal subunit protein L11): enables, IPI with prmA PMID:15690043; IPI with prmA PMID:16606699; IPI with frr PMID:22902368; IPI with rplL PMID:22965132; 2 more
- rplL: enables, IPI with rplJ PMID:10747797; IPI with nikR PMID:15690043; IPI with kbaY PMID:15690043; IPI with crp PMID:15690043; 12 more
- rplN: enables, IPI with rsfS PMID:22829778
- rplO: enables, IPI with rlmN PMID:15690043; IPI with rlmN PMID:24561554
- rplQ: enables, IPI with def PMID:18288106; IPI with def PMID:33761323
- rplV: enables, IPI with ubiG PMID:15690043; IPI with def PMID:18288106; IPI with ubiG PMID:24561554; IPI with def PMID:33761323
- rplW (50S ribosomal subunit protein L23): enables, IPI with ybgC PMID:15690043; IPI with yjgL PMID:15690043; IPI with rpsE PMID:16606699; IPI with rpsE PMID:24561554
- rplX: enables, IPI with srmB, rplD PMID:19734346
